GO term: positive regulation of mitotic sister chromatid arm separation
Species: Candida parapsilosis CDC317
Database: Gene Ontology annotations
Description: Any process that activates or increases the frequency, rate or extent of mitotic sister chromatid arm separation.
Identifier: GO:1905824
Synonyms: up regulation of mitotic sister chromatid arm separation; up-regulation of mitotic sister chromatid arm separation; upregulation of mitotic sister chromatid arm separation
Parent terms: is a positive regulation of mitotic sister chromatid separation; is a regulation of mitotic sister chromatid arm separation
Regulates: positively regulates mitotic sister chromatid arm separation
Aspect: biological process
Evidence codes: IEA electronic annotation

Genes annotated directly (1):
- IPL1 (aurora kinase): acts upstream of or within, IEA
